# sinoatrial valve morphogenesis

Organism: Mus musculus
Source: Gene Ontology annotations
Aspect: biological process
Evidence codes: IMP mutant phenotype

The process in which the structure of the sinoatrial valve is generated and organized.

Genes annotated directly (1):
- Mef2c (myocyte enhancer factor 2C): involved in, IMP PMID:16680724

Identifier: GO:0003185
Synonyms: SA valve morphogenesis
Parent terms: is a heart valve morphogenesis; part of sinoatrial valve development
